Relations of Homo sapiens MYCN in curated interaction databases, through Pathway Commons (part 2 of 2)

MYCN interacts with NDUFA6 (BioGRID) [PMID 35013218]; NDUFA8 (BioGRID) [PMID 35013218]; NDUFAB1 (BioGRID) [PMID 35013218]; NDUFAF4 (BioGRID) [PMID 35013218]; NDUFB10 (BioGRID) [PMID 35013218]; NDUFS5 (BioGRID) [PMID 35013218]; NDUFS6 (BioGRID) [PMID 35013218]; NEDD4 (BioGRID) [PMID 23175188]; NEFM (BioGRID) [PMID 35013218]; NEK1 (BioGRID) [PMID 35013218]; NEU1 (BioGRID) [PMID 35013218]; NFATC1 (BioGRID) [PMID 35013218]; NFX1 (BioGRID) [PMID 35013218]; NGDN (BioGRID) [PMID 35013218]; NGRN (BioGRID) [PMID 35013218]; NHP2 (BioGRID) [PMID 35013218]; NIFK (BioGRID) [PMID 35013218]; NIPAL4 (BioGRID) [PMID 35013218]; NKAP (BioGRID) [PMID 35013218]; NKAPD1 (BioGRID) [PMID 35013218]; NKRF (BioGRID) [PMID 35013218]; NME1 (BioGRID) [PMID 35013218]; NME2 (BioGRID) [PMID 19997598]; NMI (IntAct/BioGRID/HPRD) [PMID 8668343, 10597290]; NOA1 (BioGRID) [PMID 35013218].
MYCN interacts with NOB1 (BioGRID) [PMID 35013218]; NOC3L (BioGRID) [PMID 35013218]; NOL10 (BioGRID) [PMID 35013218]; NOL12 (BioGRID) [PMID 35013218]; NOL6 (BioGRID) [PMID 35013218]; NOL7 (BioGRID) [PMID 35013218]; NOLC1 (BioGRID) [PMID 35013218]; NOM1 (BioGRID) [PMID 35013218]; NONO (BioGRID) [PMID 17967896, 35013218]; NOP10 (BioGRID) [PMID 35013218]; NOP14 (BioGRID) [PMID 35013218]; NOP16 (BioGRID) [PMID 35013218]; NOP2 (BioGRID) [PMID 35013218]; NOP53 (BioGRID) [PMID 35013218]; NOP56 (BioGRID) [PMID 35013218]; NOP58 (BioGRID) [PMID 35013218]; NOSIP (BioGRID) [PMID 35013218]; NPM1 (BioGRID) [PMID 35013218]; NSA2 (BioGRID) [PMID 35013218]; NSRP1 (BioGRID) [PMID 35013218]; NSUN2 (BioGRID) [PMID 35013218]; NSUN5 (BioGRID) [PMID 35013218]; NTPCR (BioGRID) [PMID 35013218]; NUDT16L1 (BioGRID) [PMID 35013218]; NUDT21 (BioGRID) [PMID 35013218].
MYCN interacts with NUFIP2 (BioGRID) [PMID 35013218]; NUMA1 (BioGRID) [PMID 35013218]; NUMB (BioGRID) [PMID 35013218]; NUP155 (BioGRID) [PMID 35013218]; NUP42 (BioGRID) [PMID 35013218]; NUP50 (BioGRID) [PMID 35013218]; NUP62 (BioGRID) [PMID 35013218]; NUP88 (BioGRID) [PMID 35013218]; NUP98 (BIND) [PMID 15660126]; NUSAP1 (BioGRID) [PMID 35013218]; ODC1 (BioGRID) [PMID 28209620]; OLFM1 (BioGRID) [PMID 35013218]; OR6S1 (BioGRID) [PMID 35013218]; P3H1 (BioGRID) [PMID 35013218]; P4HB (BioGRID) [PMID 35013218]; PABPC1 (BioGRID) [PMID 35013218]; PABPC4 (BioGRID) [PMID 35013218]; PABPN1 (BioGRID) [PMID 35013218]; PAIP1 (BioGRID) [PMID 35013218]; PAIP2 (BioGRID) [PMID 35013218]; PAK1IP1 (BioGRID) [PMID 35013218]; PAM16 (BioGRID) [PMID 35013218]; PARP1 (BioGRID) [PMID 35013218]; PAXBP1 (BioGRID) [PMID 35013218]; PBX3 (BioGRID) [PMID 35013218].
MYCN interacts with PC (BIND) [PMID 15660126]; PCBP1 (BioGRID) [PMID 35013218]; PCBP2 (BioGRID) [PMID 35013218]; PCBP3 (BioGRID) [PMID 35013218]; PCDHB2 (BioGRID) [PMID 35013218]; PCID2 (BioGRID) [PMID 35013218]; PCMT1 (BioGRID) [PMID 35013218]; PCNA (BioGRID) [PMID 35013218]; PCNP (BioGRID) [PMID 35013218]; PDCD11 (BioGRID) [PMID 35013218]; PDCD6 (BioGRID) [PMID 35013218]; PDS5B (BioGRID) [PMID 35013218]; PES1 (BioGRID) [PMID 35013218]; PFDN2 (BioGRID) [PMID 35013218]; PFDN6 (BioGRID) [PMID 35013218]; PFKM (BioGRID) [PMID 35013218]; PGAM5 (BioGRID) [PMID 35013218]; PHAX (BioGRID) [PMID 35013218]; PHF19 (BioGRID) [PMID 35013218]; PHF3 (BioGRID) [PMID 35013218]; PHF5A (BioGRID) [PMID 35013218]; PHF6 (BioGRID) [PMID 35013218]; PHGDH (BioGRID) [PMID 35013218]; PINX1 (BioGRID) [PMID 35013218]; PIP (BioGRID) [PMID 35013218].
MYCN interacts with PITX2 (BioGRID) [PMID 35013218]; PKM (BioGRID) [PMID 35013218]; PLAT (BioGRID) [PMID 35013218]; PLD3 (BioGRID) [PMID 35013218]; PLEKHA6 (BioGRID) [PMID 35013218]; PLEKHB1 (BIND) [PMID 15660126]; PLEKHH2 (BioGRID) [PMID 35013218]; PLG (BioGRID) [PMID 35013218]; PLOD1 (BioGRID) [PMID 35013218]; PLRG1 (BioGRID) [PMID 35013218]; PMAIP1 (IntAct) [PMID 26859456]; PNN (BioGRID) [PMID 35013218]; PNPT1 (BioGRID) [PMID 35013218]; POGZ (BioGRID) [PMID 35013218]; POLDIP3 (BioGRID) [PMID 35013218]; POLR1D (BioGRID) [PMID 35013218]; POLR1E (BioGRID) [PMID 35013218]; POLR1G (BioGRID) [PMID 35013218]; POLR2B (BioGRID) [PMID 35013218]; POLR2D (BioGRID) [PMID 35013218]; POLR2E (BioGRID) [PMID 35013218]; POLR2F (BioGRID) [PMID 35013218]; POLR2H (BioGRID) [PMID 35013218]; POLR2I (BioGRID) [PMID 35013218]; POLR2J (BioGRID) [PMID 35013218].
MYCN interacts with POLR2K (BioGRID) [PMID 35013218]; POLR2L (BioGRID) [PMID 35013218]; POLR2M (BioGRID) [PMID 35013218]; POLR3D (BioGRID) [PMID 35013218]; POP1 (BioGRID) [PMID 35013218]; POTEI (BioGRID) [PMID 35013218]; PPA1 (BioGRID) [PMID 35013218]; PPAN (BioGRID) [PMID 35013218]; PPFIA1 (BioGRID) [PMID 35013218]; PPHLN1 (BioGRID) [PMID 35013218]; PPIA (BioGRID) [PMID 35013218]; PPIB (BioGRID) [PMID 35013218]; PPIE (BioGRID) [PMID 35013218]; PPIG (BioGRID) [PMID 35013218]; PPIH (BioGRID) [PMID 35013218]; PPIL1 (BioGRID) [PMID 35013218]; PPL (BioGRID) [PMID 35013218]; PPP1CA (BioGRID) [PMID 35013218]; PPP2R5A (BioGRID) [PMID 35013218]; PQBP1 (BioGRID) [PMID 35013218]; PRC1 (BioGRID) [PMID 35013218]; PRCP (BIND) [PMID 15660126]; PRDX1 (BioGRID) [PMID 35013218]; PRDX2 (BioGRID) [PMID 35013218]; PRDX3 (BioGRID) [PMID 35013218].
MYCN interacts with PRDX4 (BioGRID) [PMID 35013218]; PRDX6 (BioGRID) [PMID 35013218]; PRKDC (BioGRID) [PMID 35013218]; PRKRA (BioGRID) [PMID 35013218]; PRKRIP1 (BioGRID) [PMID 35013218]; PRMT1 (BioGRID) [PMID 27571165]; PRNP (BioGRID) [PMID 35013218, 36543142]; PRP4K (BioGRID) [PMID 35013218]; PRPF19 (BioGRID) [PMID 35013218]; PRPF3 (BioGRID) [PMID 35013218]; PRPF38B (BioGRID) [PMID 35013218]; PRPF39 (BioGRID) [PMID 35013218]; PRPF40A (BioGRID) [PMID 35013218]; PRPF6 (BioGRID) [PMID 35013218]; PRPF8 (BioGRID) [PMID 35013218]; PRPH (BioGRID) [PMID 35013218]; PRPS1 (BioGRID) [PMID 35013218]; PRR3 (BioGRID) [PMID 35013218]; PRRC2A (BioGRID) [PMID 35013218]; PRRC2B (BioGRID) [PMID 35013218]; PRRC2C (BioGRID) [PMID 35013218]; PRSS1 (BioGRID) [PMID 35013218]; PRSS3 (BioGRID) [PMID 35013218]; PRSS35 (BioGRID) [PMID 35013218]; PSIP1 (BioGRID) [PMID 35013218].
MYCN interacts with PSMC1 (BioGRID) [PMID 35013218]; PSMC5 (BioGRID) [PMID 35013218]; PSMC6 (BioGRID) [PMID 35013218]; PSMD3 (BioGRID) [PMID 35013218]; PSMD7 (BioGRID) [PMID 35013218]; PTBP1 (BioGRID) [PMID 35013218]; PTCD1 (BioGRID) [PMID 35013218]; PTCD3 (BioGRID) [PMID 35013218]; PTK6 (BioGRID) [PMID 35013218]; PTRH1 (BioGRID) [PMID 35013218]; PUF60 (BioGRID) [PMID 35013218]; PUM3 (BioGRID) [PMID 35013218]; PURA (BioGRID) [PMID 35013218]; PURB (BioGRID) [PMID 35013218]; PUS1 (BioGRID) [PMID 35013218]; PWP1 (BioGRID) [PMID 35013218]; PYCR3 (BioGRID) [PMID 35013218]; PYGB (BioGRID) [PMID 35013218]; PYGM (BIND) [PMID 15660126]; PYM1 (BioGRID) [PMID 35013218]; QKI (BioGRID) [PMID 35013218]; R3HDM1 (BioGRID) [PMID 35013218]; RAB5C (BioGRID) [PMID 19997598]; RACK1 (BioGRID) [PMID 35013218]; RAE1 (BioGRID) [PMID 35013218].
MYCN interacts with RAI1 (BioGRID) [PMID 35013218]; RALY (BioGRID) [PMID 35013218]; RAMAC (BioGRID) [PMID 35013218]; RAN (BioGRID) [PMID 35013218]; RARA (BioGRID) [PMID 35013218]; RASGRP2 (BIND) [PMID 15660126]; RB1 (BioGRID) [PMID 23280764]; RBBP6 (BioGRID) [PMID 35013218]; RBFOX2 (BioGRID) [PMID 35013218]; RBIS (BioGRID) [PMID 35013218]; RBL1 (BIND) [PMID 15660126]; RBM10 (BioGRID) [PMID 35013218]; RBM14 (BioGRID) [PMID 35013218]; RBM15 (BioGRID) [PMID 35013218]; RBM15B (BioGRID) [PMID 35013218]; RBM17 (BioGRID) [PMID 35013218]; RBM19 (BioGRID) [PMID 35013218]; RBM22 (BioGRID) [PMID 35013218]; RBM24 (BioGRID) [PMID 35013218]; RBM28 (BioGRID) [PMID 35013218]; RBM3 (BioGRID) [PMID 35013218]; RBM34 (BioGRID) [PMID 35013218]; RBM39 (BioGRID) [PMID 35013218]; RBM42 (BioGRID) [PMID 35013218]; RBM4B (BioGRID) [PMID 35013218].
MYCN interacts with RBM6 (BioGRID) [PMID 35013218]; RBM7 (BioGRID) [PMID 35013218]; RBM8A (BioGRID) [PMID 35013218]; RBMS1 (BioGRID) [PMID 35013218]; RBMS2 (BioGRID) [PMID 35013218]; RBMS3 (BioGRID) [PMID 35013218]; RBMX (BioGRID) [PMID 35013218]; RBMX2 (BioGRID) [PMID 35013218]; RBMXL1 (BioGRID) [PMID 35013218]; RCC1L (BioGRID) [PMID 35013218]; RCC2 (BioGRID) [PMID 35013218]; RCHY1 (BioGRID) [PMID 35013218]; RCN2 (BioGRID) [PMID 35013218]; RELA (BIND) [PMID 15660126]; REPIN1 (BioGRID) [PMID 35013218]; REXO4 (BioGRID) [PMID 35013218]; RIC8A (BioGRID) [PMID 35013218]; RING1 (BioGRID) [PMID 31856871]; RNF13 (BioGRID) [PMID 35013218]; RNF2 (BioGRID) [PMID 31856871, 35013218]; RNGTT (BioGRID) [PMID 35013218]; RNMT (BioGRID) [PMID 35013218]; RNPS1 (BioGRID) [PMID 35013218]; RO60 (BioGRID) [PMID 35013218]; RP9 (BioGRID) [PMID 35013218].
MYCN interacts with RPAP2 (BioGRID) [PMID 35013218]; RPF2 (BioGRID) [PMID 35013218]; RPL10 (BioGRID) [PMID 35013218]; RPL10A (BioGRID) [PMID 35013218]; RPL11 (BioGRID) [PMID 35013218]; RPL12 (BioGRID) [PMID 35013218]; RPL13 (BioGRID) [PMID 35013218]; RPL13A (BioGRID) [PMID 35013218]; RPL14 (BioGRID) [PMID 35013218]; RPL15 (BioGRID) [PMID 35013218]; RPL17 (BioGRID) [PMID 35013218]; RPL18 (BioGRID) [PMID 35013218]; RPL18A (BioGRID) [PMID 35013218]; RPL19 (BioGRID) [PMID 35013218]; RPL21 (BioGRID) [PMID 35013218]; RPL22 (BioGRID) [PMID 35013218]; RPL22L1 (BioGRID) [PMID 35013218]; RPL23 (BioGRID) [PMID 35013218]; RPL23A (BioGRID) [PMID 35013218]; RPL24 (BioGRID) [PMID 35013218]; RPL26 (BioGRID) [PMID 35013218]; RPL26L1 (BioGRID) [PMID 35013218]; RPL27 (BioGRID) [PMID 35013218]; RPL27A (BioGRID) [PMID 35013218]; RPL28 (BioGRID) [PMID 35013218].
MYCN interacts with RPL29 (BioGRID) [PMID 35013218]; RPL3 (BioGRID) [PMID 35013218]; RPL30 (BioGRID) [PMID 35013218]; RPL31 (BioGRID) [PMID 35013218]; RPL32 (BioGRID) [PMID 35013218]; RPL34 (BioGRID) [PMID 35013218]; RPL35 (BioGRID) [PMID 35013218]; RPL35A (BioGRID) [PMID 35013218]; RPL36 (BioGRID) [PMID 35013218]; RPL36A (BioGRID) [PMID 35013218]; RPL36AL (BioGRID) [PMID 35013218]; RPL37 (BioGRID) [PMID 35013218]; RPL37A (BioGRID) [PMID 35013218]; RPL38 (BioGRID) [PMID 35013218]; RPL39 (BioGRID) [PMID 35013218]; RPL4 (BioGRID) [PMID 35013218]; RPL5 (BioGRID) [PMID 35013218]; RPL6 (BioGRID) [PMID 35013218]; RPL7 (BioGRID) [PMID 35013218]; RPL7A (BioGRID) [PMID 35013218]; RPL7L1 (BioGRID) [PMID 35013218]; RPL8 (BioGRID) [PMID 35013218]; RPL9 (BioGRID) [PMID 35013218]; RPL9P7 (BioGRID) [PMID 35013218]; RPL9P8 (BioGRID) [PMID 35013218].
MYCN interacts with RPLP0 (BioGRID) [PMID 35013218]; RPLP1 (BioGRID) [PMID 35013218]; RPLP2 (BioGRID) [PMID 35013218]; RPN1 (BioGRID) [PMID 35013218]; RPP25 (BioGRID) [PMID 35013218]; RPP25L (BioGRID) [PMID 35013218]; RPP30 (BioGRID) [PMID 35013218]; RPP38 (BioGRID) [PMID 35013218]; RPRD1A (BioGRID) [PMID 35013218]; RPS10 (BioGRID) [PMID 35013218]; RPS11 (BioGRID) [PMID 35013218]; RPS12 (BioGRID) [PMID 35013218]; RPS13 (BioGRID) [PMID 35013218]; RPS14 (BioGRID) [PMID 35013218]; RPS15 (BioGRID) [PMID 35013218]; RPS15A (BioGRID) [PMID 35013218]; RPS16 (BioGRID) [PMID 35013218]; RPS17 (BioGRID) [PMID 35013218]; RPS18 (BioGRID) [PMID 35013218]; RPS19 (BioGRID) [PMID 35013218]; RPS19BP1 (BioGRID) [PMID 35013218]; RPS2 (BioGRID) [PMID 35013218]; RPS20 (BioGRID) [PMID 35013218]; RPS21 (BioGRID) [PMID 35013218]; RPS23 (BioGRID) [PMID 35013218].
MYCN interacts with RPS24 (BioGRID) [PMID 35013218]; RPS25 (BioGRID) [PMID 35013218]; RPS26 (BioGRID) [PMID 35013218]; RPS27 (BioGRID) [PMID 35013218]; RPS27A (BioGRID) [PMID 35013218]; RPS27L (BioGRID) [PMID 35013218]; RPS28 (BioGRID) [PMID 35013218]; RPS29 (BioGRID) [PMID 35013218]; RPS3 (BioGRID) [PMID 35013218]; RPS3A (BioGRID) [PMID 35013218]; RPS4X (BioGRID) [PMID 35013218]; RPS5 (BioGRID) [PMID 35013218]; RPS6 (BioGRID) [PMID 35013218]; RPS7 (BioGRID) [PMID 35013218]; RPS8 (BioGRID) [PMID 35013218]; RPS9 (BioGRID) [PMID 35013218]; RPUSD3 (BioGRID) [PMID 35013218]; RPUSD4 (BioGRID) [PMID 35013218]; RRM1 (BIND) [PMID 15660126]; RRP1 (BioGRID) [PMID 35013218]; RRP12 (BioGRID) [PMID 35013218]; RRP15 (BioGRID) [PMID 35013218]; RRP1B (BioGRID) [PMID 35013218]; RRP36 (BioGRID) [PMID 35013218]; RRP7A (BioGRID) [PMID 35013218].
MYCN interacts with RRP9 (BioGRID) [PMID 35013218]; RRS1 (BioGRID) [PMID 35013218]; RSL1D1 (BioGRID) [PMID 35013218]; RSL24D1 (BioGRID) [PMID 35013218]; RSRC1 (BioGRID) [PMID 35013218]; RTCA (BioGRID) [PMID 35013218]; RTCB (BioGRID) [PMID 35013218]; RTRAF (BioGRID) [PMID 35013218]; RUNX3 (BioGRID) [PMID 23851507]; S100A7 (BioGRID) [PMID 35013218]; S100A9 (BioGRID) [PMID 35013218]; SAFB (BioGRID) [PMID 35013218]; SAFB2 (BioGRID) [PMID 35013218]; SAP18 (BioGRID) [PMID 31856871, 35013218]; SAP30 (BioGRID) [PMID 35013218]; SAP30BP (BioGRID) [PMID 35013218]; SARNP (BioGRID) [PMID 35013218]; SART1 (BioGRID) [PMID 35013218]; SART3 (BioGRID) [PMID 35013218]; SCAF1 (BioGRID) [PMID 35013218]; SCAF11 (BioGRID) [PMID 35013218]; SDAD1 (BioGRID) [PMID 35013218]; SDE2 (BioGRID) [PMID 35013218]; SDF2 (BioGRID) [PMID 35013218]; SDF2L1 (BioGRID) [PMID 35013218].
MYCN interacts with SDHA (BioGRID) [PMID 35013218]; SDHB (BioGRID) [PMID 35013218]; SEC13 (BioGRID) [PMID 35013218]; SEC23A (BioGRID) [PMID 35013218]; SEC23B (BioGRID) [PMID 35013218]; SEC24C (BioGRID) [PMID 35013218]; SEC24D (BioGRID) [PMID 35013218]; SEC31A (BioGRID) [PMID 35013218]; SELENOH (BioGRID) [PMID 35013218]; SERBP1 (BioGRID) [PMID 35013218]; SERPINB12 (BioGRID) [PMID 35013218]; SETD2 (BioGRID) [PMID 31856871]; SF1 (BIND/BioGRID) [PMID 15660126, 35013218]; SF3A1 (BioGRID) [PMID 35013218]; SF3A2 (BioGRID) [PMID 35013218]; SF3A3 (BioGRID) [PMID 35013218]; SF3B1 (BioGRID) [PMID 35013218]; SF3B2 (BioGRID) [PMID 35013218]; SF3B3 (BioGRID) [PMID 35013218]; SF3B4 (BioGRID) [PMID 35013218]; SF3B5 (BioGRID) [PMID 35013218]; SF3B6 (BioGRID) [PMID 35013218]; SFPQ (BioGRID) [PMID 35013218]; SFRP1 (BioGRID) [PMID 35013218]; SFSWAP (BioGRID) [PMID 35013218].
MYCN interacts with SHROOM3 (BioGRID) [PMID 35013218]; SIGIRR (BioGRID) [PMID 35013218]; SINHCAF (BioGRID) [PMID 35013218]; SIRT1 (IntAct/BioGRID) [PMID 21698133]; SKIC3 (BioGRID) [PMID 35013218]; SKIC8 (BioGRID) [PMID 35013218]; SKP1 (BioGRID) [PMID 35013218]; SKP2 (BioGRID) [PMID 17704800]; SLBP (BioGRID) [PMID 35013218]; SLC16A1 (BioGRID) [PMID 35013218]; SLC1A2 (BIND) [PMID 15660126]; SLC25A10 (BioGRID) [PMID 35013218]; SLC25A11 (BioGRID) [PMID 35013218]; SLC25A13 (BioGRID) [PMID 35013218]; SLC25A3 (BioGRID) [PMID 35013218]; SLC25A4 (BioGRID) [PMID 35013218]; SLC25A5 (BioGRID) [PMID 35013218]; SLC25A6 (BioGRID) [PMID 35013218]; SLC3A2 (BIND) [PMID 15660126]; SLC6A5 (BIND) [PMID 15660126]; SLCO1A2 (BioGRID) [PMID 35013218]; SLIRP (BioGRID) [PMID 35013218]; SLTM (BioGRID) [PMID 35013218]; SLX9 (BioGRID) [PMID 35013218]; SMARCA2 (BioGRID) [PMID 35013218].
MYCN interacts with SMARCA4 (BioGRID) [PMID 35013218]; SMARCA5 (BioGRID) [PMID 35013218]; SMARCB1 (BioGRID) [PMID 35013218]; SMARCC1 (BioGRID) [PMID 35013218]; SMARCC2 (BioGRID) [PMID 35013218]; SMARCD1 (BioGRID) [PMID 35013218]; SMARCD2 (BioGRID) [PMID 35013218]; SMARCD3 (BioGRID) [PMID 19997598]; SMARCE1 (BioGRID) [PMID 35013218]; SMC1B (BioGRID) [PMID 35013218]; SMC2 (BioGRID) [PMID 35013218]; SMC4 (BioGRID) [PMID 35013218]; SMCHD1 (BioGRID) [PMID 35013218]; SMG6 (BioGRID) [PMID 35013218]; SMNDC1 (BioGRID) [PMID 35013218]; SMU1 (BioGRID) [PMID 35013218]; SNIP1 (BioGRID) [PMID 35013218]; SNRNP200 (BioGRID) [PMID 35013218]; SNRNP27 (BioGRID) [PMID 35013218]; SNRNP40 (BioGRID) [PMID 35013218]; SNRNP70 (BioGRID) [PMID 35013218]; SNRPA (BioGRID) [PMID 35013218]; SNRPA1 (BioGRID) [PMID 35013218]; SNRPB (BioGRID) [PMID 35013218]; SNRPB2 (BioGRID) [PMID 35013218].
MYCN interacts with SNRPC (BioGRID) [PMID 35013218]; SNRPD1 (BioGRID) [PMID 35013218]; SNRPD2 (BioGRID) [PMID 35013218]; SNRPD3 (BioGRID) [PMID 35013218]; SNRPE (BioGRID) [PMID 35013218]; SNRPF (BioGRID) [PMID 35013218]; SNRPG (BioGRID) [PMID 35013218]; SNU13 (BioGRID) [PMID 35013218]; SNW1 (BioGRID) [PMID 35013218]; SON (BioGRID) [PMID 35013218]; SP1 (IntAct/DIP/BioGRID) [PMID 18003922, 20697349, 21123453]; SP7 (BioGRID) [PMID 35013218]; SPATS2 (BioGRID) [PMID 35013218]; SPATS2L (BioGRID) [PMID 35013218]; SPI1 (BIND) [PMID 15660126]; SPTY2D1 (BioGRID) [PMID 35013218]; SRBD1 (BioGRID) [PMID 35013218]; SREK1IP1 (BioGRID) [PMID 35013218]; SRFBP1 (BioGRID) [PMID 35013218]; SRI (BioGRID) [PMID 35013218]; SRP14 (BioGRID) [PMID 35013218]; SRP68 (BioGRID) [PMID 35013218]; SRP9 (BioGRID) [PMID 35013218]; SRPK1 (BioGRID) [PMID 35013218]; SRPK2 (BioGRID) [PMID 35013218].
MYCN interacts with SRRM1 (BioGRID) [PMID 35013218]; SRRM2 (BioGRID) [PMID 35013218]; SRRT (BioGRID) [PMID 35013218]; SRSF1 (BioGRID) [PMID 35013218]; SRSF10 (BioGRID) [PMID 35013218]; SRSF11 (BioGRID) [PMID 35013218]; SRSF12 (BioGRID) [PMID 35013218]; SRSF2 (BioGRID) [PMID 35013218]; SRSF3 (BioGRID) [PMID 35013218]; SRSF4 (BioGRID) [PMID 35013218]; SRSF5 (BioGRID) [PMID 35013218]; SRSF6 (BioGRID) [PMID 35013218]; SRSF7 (BioGRID) [PMID 35013218]; SRSF9 (BioGRID) [PMID 35013218]; SS18 (BioGRID) [PMID 35013218]; SS18L1 (BioGRID) [PMID 35013218]; SSB (BioGRID) [PMID 35013218]; SSBP1 (BioGRID) [PMID 35013218]; SSRP1 (BioGRID) [PMID 35013218]; SSX2 (BioGRID) [PMID 35013218]; SSX2B (BioGRID) [PMID 35013218]; STAG1 (BioGRID) [PMID 35013218]; STAU1 (BioGRID) [PMID 35013218]; STAU2 (BioGRID) [PMID 35013218]; STEEP1 (BioGRID) [PMID 35013218].
MYCN interacts with STRAP (BioGRID) [PMID 35013218]; STRBP (BioGRID) [PMID 35013218]; SUB1 (BioGRID) [PMID 35013218]; SUGP1 (BioGRID) [PMID 35013218]; SUGP2 (BioGRID) [PMID 35013218]; SUPV3L1 (BioGRID) [PMID 35013218]; SURF6 (BioGRID) [PMID 35013218]; SUZ12 (IntAct/BioGRID) [PMID 27728805, 35013218]; SYF2 (BioGRID) [PMID 35013218]; SYNCRIP (BioGRID) [PMID 35013218]; SYNE1 (BioGRID) [PMID 35013218]; SYNE2 (BioGRID) [PMID 35013218]; SYNPO2 (BioGRID) [PMID 35013218]; SYT8 (BIND) [PMID 15660126]; TADA3 (BioGRID) [PMID 35013218]; TAF10 (BioGRID) [PMID 35013218]; TAF15 (BioGRID) [PMID 35013218]; TAF9B (BioGRID) [PMID 35013218]; TARBP2 (BioGRID) [PMID 35013218]; TARDBP (BioGRID) [PMID 35013218]; TBC1D10B (BioGRID) [PMID 35013218]; TBC1D32 (BioGRID) [PMID 35013218]; TCF12 (BioGRID) [PMID 35013218]; TCF20 (BioGRID) [PMID 35013218]; TCF3 (BioGRID) [PMID 35013218].
MYCN interacts with TCF4 (BioGRID) [PMID 35013218]; TCN1 (BIND) [PMID 15660126]; TCOF1 (BioGRID) [PMID 35013218]; TCP1 (BioGRID) [PMID 35013218]; TECR (BioGRID) [PMID 35013218]; TEX10 (BioGRID) [PMID 35013218]; TFAM (BioGRID) [PMID 35013218]; TFAP2B (BioGRID) [PMID 35013218]; TFAP2D (BioGRID) [PMID 35013218]; TFG (BioGRID) [PMID 35013218]; TFIP11 (BioGRID) [PMID 35013218]; TGM1 (BioGRID) [PMID 35013218]; THOC1 (BioGRID) [PMID 35013218]; THOC2 (BioGRID) [PMID 35013218]; THOC3 (BioGRID) [PMID 35013218]; THOC5 (BioGRID) [PMID 35013218]; THOC6 (BioGRID) [PMID 35013218]; THOC7 (BioGRID) [PMID 35013218]; THRAP3 (BioGRID) [PMID 35013218]; TIA1 (BioGRID) [PMID 35013218]; TIAL1 (BioGRID) [PMID 35013218]; TIMP3 (BioGRID) [PMID 35013218]; TLX2 (BioGRID) [PMID 35013218]; TMA16 (BioGRID) [PMID 35013218]; TMEM41B (BIND) [PMID 15660126].
MYCN interacts with TMEM63A (BioGRID) [PMID 35013218]; TMOD3 (BioGRID) [PMID 35013218]; TMPO (BioGRID) [PMID 35013218]; TNRC6B (BioGRID) [PMID 35013218]; TNRC6C (BioGRID) [PMID 35013218]; TOE1 (BioGRID) [PMID 35013218]; TOMM20 (BioGRID) [PMID 35013218]; TOP1 (BioGRID) [PMID 35013218]; TOP3B (BioGRID) [PMID 35013218]; TP73 (BioGRID) [PMID 18583365]; TPM1 (BioGRID) [PMID 35013218]; TPM2 (BioGRID) [PMID 35013218]; TPM3 (BioGRID) [PMID 35013218]; TPR (BioGRID) [PMID 35013218]; TRA2A (BioGRID) [PMID 35013218]; TRA2B (BioGRID) [PMID 35013218]; TRIM28 (BioGRID) [PMID 35013218]; TRIM32 (BioGRID) [PMID 25100564]; TRIM5 (BIND) [PMID 15660126]; TRIM6 (BIND) [PMID 15660126]; TRIR (BioGRID) [PMID 35013218]; TRMT10C (BioGRID) [PMID 35013218]; TRMT2A (BioGRID) [PMID 35013218]; TRNT1 (BioGRID) [PMID 35013218]; TRPV4 (BioGRID) [PMID 35013218].
MYCN interacts with TRRAP (BioGRID) [PMID 17704800, 35013218]; TRUB2 (BioGRID) [PMID 35013218]; TSPAN32 (BIND) [PMID 15660126]; TSPYL5 (BioGRID) [PMID 35013218]; TTN (BioGRID) [PMID 35013218]; TUBA1A (BioGRID) [PMID 35013218]; TUBA1B (BioGRID) [PMID 35013218]; TUBB (BioGRID) [PMID 35013218]; TUBB2A (BioGRID) [PMID 35013218]; TUBB3 (BioGRID) [PMID 35013218]; TUBB4B (BioGRID) [PMID 35013218]; TUFM (BioGRID) [PMID 35013218]; TUT7 (BioGRID) [PMID 35013218]; TXN (BioGRID) [PMID 35013218]; U2AF1 (BioGRID) [PMID 35013218]; U2AF2 (BioGRID) [PMID 35013218]; U2SURP (BioGRID) [PMID 35013218]; UBA52 (BioGRID) [PMID 35013218]; UBAP2L (BioGRID) [PMID 35013218]; UBB (BioGRID) [PMID 35013218]; UBC (BioGRID) [PMID 23851507, 35013218]; UBL5 (BioGRID) [PMID 35013218]; UBTF (BioGRID) [PMID 35013218]; UGGT1 (BioGRID) [PMID 35013218]; UHRF1 (BioGRID) [PMID 35013218].
MYCN interacts with UPF1 (BioGRID) [PMID 35013218]; UPF2 (BioGRID) [PMID 35013218]; UPF3B (BioGRID) [PMID 35013218]; UQCRC2 (BioGRID) [PMID 35013218]; UQCRFS1P1 (BioGRID) [PMID 35013218]; UQCRH (BioGRID) [PMID 35013218]; USP11 (BioGRID) [PMID 30894746]; USP36 (BioGRID) [PMID 35013218]; USP39 (BioGRID) [PMID 35013218]; USP5 (BioGRID) [PMID 33658627]; USP7 (BioGRID) [PMID 30894746]; UTP11 (BioGRID) [PMID 35013218]; UTP14A (BioGRID) [PMID 35013218]; UTP18 (BioGRID) [PMID 35013218]; UTP23 (BioGRID) [PMID 35013218]; UTP3 (BioGRID) [PMID 35013218]; UTP4 (BioGRID) [PMID 35013218]; UVRAG (BIND) [PMID 15660126]; VDAC2 (BioGRID) [PMID 35013218]; VEZF1 (BioGRID) [PMID 35013218]; VIM (BioGRID) [PMID 35013218]; VIRMA (BioGRID) [PMID 35013218]; VPS13C (BioGRID) [PMID 35013218]; VPS52 (BioGRID) [PMID 35013218]; WBP11 (BioGRID) [PMID 35013218].
MYCN interacts with WBP4 (BioGRID) [PMID 35013218]; WDCP (BioGRID) [PMID 35013218]; WDR3 (BioGRID) [PMID 35013218]; WDR43 (BioGRID) [PMID 35013218]; WDR5 (BioGRID) [PMID 26471359]; WDR74 (BioGRID) [PMID 35013218]; WEE1 (BIND) [PMID 15660126]; WTAP (BioGRID) [PMID 35013218]; XPO1 (BioGRID) [PMID 35013218]; XRCC5 (BioGRID) [PMID 35013218]; XRCC6 (BioGRID) [PMID 35013218]; XRN2 (BioGRID) [PMID 35013218]; XXYLT1 (BioGRID) [PMID 35013218]; YAF2 (HPRD) [PMID 11593398]; YBX1 (BioGRID) [PMID 17967896, 35013218]; YBX3 (BioGRID) [PMID 35013218]; YEATS4 (BioGRID) [PMID 22068108]; YES1 (BioGRID) [PMID 35013218]; YTHDC1 (BioGRID) [PMID 35013218]; YTHDC2 (BioGRID) [PMID 35013218]; YTHDF1 (BioGRID) [PMID 35013218]; YTHDF3 (BioGRID) [PMID 35013218]; YWHAB (BioGRID) [PMID 35013218]; YWHAE (BioGRID) [PMID 35013218]; YWHAG (BioGRID) [PMID 35013218].
MYCN interacts with YWHAQ (BioGRID) [PMID 35013218]; YWHAZ (BioGRID) [PMID 35013218]; YY1 (BioGRID) [PMID 35013218]; ZBTB17 (IntAct/BioGRID) [PMID 21123453, 21908575, 26766587]; ZC2HC1A (BioGRID) [PMID 35013218]; ZC3H10 (BioGRID) [PMID 35013218]; ZC3H11A (BioGRID) [PMID 35013218]; ZC3H13 (BioGRID) [PMID 35013218]; ZC3H14 (BioGRID) [PMID 35013218]; ZC3H18 (BioGRID) [PMID 35013218]; ZC3H4 (BioGRID) [PMID 35013218]; ZC3H7B (BioGRID) [PMID 35013218]; ZC3H8 (BioGRID) [PMID 35013218]; ZC3HAV1 (BioGRID) [PMID 35013218]; ZCCHC17 (BioGRID) [PMID 35013218]; ZCCHC3 (BioGRID) [PMID 35013218]; ZCCHC8 (BioGRID) [PMID 35013218]; ZCCHC9 (BioGRID) [PMID 35013218]; ZCRB1 (BioGRID) [PMID 35013218]; ZFC3H1 (BioGRID) [PMID 35013218]; ZFR (BioGRID) [PMID 35013218]; ZKSCAN8 (BioGRID) [PMID 35013218]; ZMAT2 (BioGRID) [PMID 35013218]; ZMAT4 (BioGRID) [PMID 35013218]; ZMYM3 (BioGRID) [PMID 35013218].
MYCN interacts with ZMYND8 (BioGRID) [PMID 35013218]; ZNF106 (BioGRID) [PMID 35013218]; ZNF207 (BioGRID) [PMID 35013218]; ZNF22 (BioGRID) [PMID 35013218]; ZNF326 (BioGRID) [PMID 35013218]; ZNF346 (BioGRID) [PMID 35013218]; ZNF358 (BioGRID) [PMID 35013218]; ZNF362 (BioGRID) [PMID 35013218]; ZNF384 (BioGRID) [PMID 35013218]; ZNF385A (BioGRID) [PMID 35013218]; ZNF48 (BioGRID) [PMID 35013218]; ZNF488 (BioGRID) [PMID 35013218]; ZNF512 (BioGRID) [PMID 35013218]; ZNF512B (BioGRID) [PMID 35013218]; ZNF593 (BioGRID) [PMID 35013218]; ZNF609 (BioGRID) [PMID 35013218]; ZNF629 (BioGRID) [PMID 35013218]; ZNF638 (BioGRID) [PMID 35013218]; ZNF660 (BioGRID) [PMID 35013218]; ZNF664 (BioGRID) [PMID 35013218]; ZNF668 (BioGRID) [PMID 35013218]; ZNF768 (BioGRID) [PMID 35013218]; ZNF771 (BioGRID) [PMID 35013218]; ZNF787 (BioGRID) [PMID 35013218]; ZNF830 (BioGRID) [PMID 35013218].
MYCN interacts with ZNHIT3 (BioGRID) [PMID 35013218]; ZPR1 (BIND) [PMID 15660126]; ZRANB2 (BioGRID) [PMID 35013218]; ZYG11B (BioGRID) [PMID 35013218]; ZZZ3 (BioGRID) [PMID 35013218].
MYCN is in a complex with MAX (IntAct) [PMID 10597290, 14681455, 24384812].